EZH2 (Homo sapiens): relations recorded in curated interaction databases (part 2 of 2)

EZH2 interacts with MLF2 (BioGRID) [PMID 27634302, 36517590]; MORF4L1 (BioGRID) [PMID 27634302]; MORF4L2 (BioGRID) [PMID 27634302]; MOV10 (BioGRID) [PMID 27634302, 36517590]; MRE11 (BioGRID) [PMID 27634302]; MRPL2 (IntAct/BioGRID) [PMID 26496610]; MRPL9 (IntAct/BioGRID) [PMID 24981860]; MSN (BioGRID) [PMID 36517590]; MT-CO2 (BioGRID) [PMID 36517590]; MT2A (BioGRID) [PMID 36517590]; MTA1 (BioGRID) [PMID 24981860, 27634302]; MTA2 (DIP/BioGRID) [PMID 19955415, 24981860, 36517590]; MTA3 (BioGRID) [PMID 24981860, 27634302]; MTF2 (IntAct/BioGRID) [PMID 20123894, 24457600, 24981860, 27634302, 27705803, 30779601 and 3 more]; MTFR2 (BioGRID) [PMID 27634302]; MTHFD1 (BioGRID) [PMID 36517590]; MTHFD1L (BioGRID) [PMID 36517590]; MTPN (BioGRID) [PMID 36517590]; MUC1 (BioGRID) [PMID 28785086]; MUC4 (BioGRID) [PMID 27634302]; MVP (BioGRID) [PMID 36517590]; MX2 (BioGRID) [PMID 36517590]; MYB (BioGRID) [PMID 31904978]; MYBBP1A (BioGRID) [PMID 27634302]; MYBL2 (BioGRID) [PMID 24981860].
EZH2 interacts with MYC (IntAct/BioGRID) [PMID 23079660, 24771265, 35013218, 35210568]; MYCN (IntAct/BioGRID) [PMID 23362253, 27728805, 35013218]; MYEF2 (BioGRID) [PMID 36517590]; MYH10 (BioGRID) [PMID 36517590]; MYH14 (BioGRID) [PMID 36517590]; MYH9 (BioGRID) [PMID 36517590]; MYL11 (BioGRID) [PMID 24457600]; MYL12A (BioGRID) [PMID 36517590]; MYL6 (BioGRID) [PMID 27634302, 36517590]; MYO1B (BioGRID) [PMID 36517590]; MYO1C (BioGRID) [PMID 36517590]; MYO5A (BioGRID) [PMID 36517590]; MYO7A (BioGRID) [PMID 36517590]; MYOD1 (BioGRID) [PMID 15520282]; MYOF (BioGRID) [PMID 36517590]; NAA15 (BioGRID) [PMID 36517590]; NACA (BioGRID) [PMID 36517590]; NACC1 (BioGRID) [PMID 27634302]; NAP1L1 (BioGRID) [PMID 27634302]; NAP1L4 (BioGRID) [PMID 27634302]; NAPA (BioGRID) [PMID 36517590]; NARS1 (BioGRID) [PMID 36517590]; NCBP2 (BioGRID) [PMID 27634302]; NCBP3 (BioGRID) [PMID 27634302]; NCEH1 (BioGRID) [PMID 36517590].
EZH2 interacts with NCKAP1 (BioGRID) [PMID 36517590]; NCL (BioGRID) [PMID 24457600, 36517590]; NCLN (BioGRID) [PMID 36517590]; NCOA1 (BioGRID) [PMID 17502350]; NCOA3 (BioGRID) [PMID 27634302]; NDUFS1 (BioGRID) [PMID 36517590]; NDUFS7 (BioGRID) [PMID 36517590]; NEAT1 (BioGRID) [PMID 30654703]; NEDD4 (BioGRID) [PMID 36517590]; NEFL (BioGRID) [PMID 36517590]; NEMF (BioGRID) [PMID 36517590]; NF1 (BioGRID) [PMID 36517590]; NFKBIZ (BioGRID) [PMID 27634302]; NIFK (BioGRID) [PMID 27634302]; NINL (IntAct/BioGRID) [PMID 16169070]; NIPSNAP1 (BioGRID) [PMID 27634302, 36517590]; NME1 (IntAct) [PMID 27728805]; NME2 (BioGRID) [PMID 36517590]; NOC2L (BioGRID) [PMID 27634302]; NOC3L (BioGRID) [PMID 36517590]; NOL6 (BioGRID) [PMID 27634302]; NOLC1 (BioGRID) [PMID 27634302]; NOM1 (BioGRID) [PMID 27634302, 36517590]; NONO (IntAct/BioGRID) [PMID 24981860, 36517590]; NOP14 (IntAct/BioGRID) [PMID 26496610].
EZH2 interacts with NOP16 (BioGRID) [PMID 27634302]; NOP2 (BioGRID) [PMID 24457600]; NOP53 (BioGRID) [PMID 27634302]; NOP56 (BioGRID) [PMID 27634302, 36517590]; NOP58 (BioGRID) [PMID 27634302, 36517590]; NPLOC4 (BioGRID) [PMID 24457600, 36517590]; NPM1 (BioGRID) [PMID 17560333, 36517590]; NPM3 (BioGRID) [PMID 27634302]; NQO1 (BioGRID) [PMID 36517590]; NRP2 (BioGRID) [PMID 36517590]; NSFL1C (BioGRID) [PMID 36517590]; NSUN2 (BioGRID) [PMID 36517590]; NUCB1 (BioGRID) [PMID 36517590]; NUCKS1 (BioGRID) [PMID 35271311]; NUDC (BioGRID) [PMID 27634302, 36517590]; NUDCD2 (BioGRID) [PMID 36517590]; NUDT21 (BioGRID) [PMID 24457600, 27634302]; NUMA1 (BioGRID) [PMID 24457600, 27634302, 35271311]; NUP107 (BioGRID) [PMID 27634302]; NUP160 (BioGRID) [PMID 27634302, 36517590]; NUP205 (BioGRID) [PMID 27634302]; NUP210 (BioGRID) [PMID 27634302]; NUP214 (BioGRID) [PMID 27634302]; NUP35 (BioGRID) [PMID 27634302]; NUP50 (BioGRID) [PMID 27634302].
EZH2 interacts with NUP85 (BioGRID) [PMID 27634302]; NUP93 (BioGRID) [PMID 27634302, 36517590]; NUP98 (BioGRID) [PMID 27634302]; OAT (BioGRID) [PMID 36517590]; OBSL1 (BioGRID) [PMID 27634302]; OGFR (BioGRID) [PMID 36517590]; OGT (BioGRID) [PMID 33849069]; OIP5 (IntAct/BioGRID) [PMID 26496610]; OLA1 (BioGRID) [PMID 36517590]; OLFML3 (BioGRID) [PMID 27634302]; OLR1 (BioGRID) [PMID 36517590]; OR2C1 (BioGRID) [PMID 33961781]; ORC2 (BioGRID) [PMID 27634302]; ORC3 (BioGRID) [PMID 36517590]; OXNAD1 (BioGRID) [PMID 36517590]; P4HB (BioGRID) [PMID 24457600, 36517590]; PA2G4 (BioGRID) [PMID 36517590]; PABPC1 (BioGRID) [PMID 36517590]; PABPC4 (BioGRID) [PMID 24457600, 27634302, 36517590]; PABPN1 (BioGRID) [PMID 36517590]; PARD3B (BioGRID) [PMID 27634302]; PARK7 (BioGRID) [PMID 36517590]; PARP1 (BioGRID) [PMID 36517590]; PAXBP1 (BioGRID) [PMID 27634302]; PBRM1 (BioGRID) [PMID 27634302, 28940253].
EZH2 interacts with PBX1 (BioGRID) [PMID 30779601]; PBX2 (BioGRID) [PMID 30779601]; PCAT6 (BioGRID) [PMID 30314898]; PCBP1 (BioGRID) [PMID 36517590]; PCBP2 (BioGRID) [PMID 36517590]; PCBP4 (BioGRID) [PMID 36517590]; PCGF1 (BioGRID) [PMID 26687479]; PCMT1 (BioGRID) [PMID 36517590]; PCMTD2 (BioGRID) [PMID 27634302]; PCNA (BioGRID) [PMID 27634302, 36517590]; PCNP (BioGRID) [PMID 27634302]; PDCD6IP (BioGRID) [PMID 24457600, 36517590]; PDHB (BioGRID) [PMID 36517590]; PDIA3 (BioGRID) [PMID 36517590]; PDIA4 (BioGRID) [PMID 36517590]; PDIA6 (BioGRID) [PMID 36517590]; PDS5A (BioGRID) [PMID 24457600, 27634302]; PDS5B (BioGRID) [PMID 27634302]; PEBP1 (BioGRID) [PMID 36517590]; PELP1 (BioGRID) [PMID 27634302]; PES1 (BioGRID) [PMID 27634302, 36517590]; PFDN1 (IntAct/BioGRID) [PMID 21900206]; PFKL (BioGRID) [PMID 36517590]; PFKM (BioGRID) [PMID 36517590]; PFKP (BioGRID) [PMID 36517590].
EZH2 interacts with PFN1 (BioGRID) [PMID 36517590]; PFN2 (BioGRID) [PMID 36517590]; PGAM1 (BioGRID) [PMID 36517590]; PGAM2 (BioGRID) [PMID 36517590]; PGAM5 (BioGRID) [PMID 36517590]; PGD (BioGRID) [PMID 36517590]; PGK1 (BioGRID) [PMID 36517590]; PGRMC1 (BioGRID) [PMID 36517590]; PHB1 (BioGRID) [PMID 36517590]; PHB2 (BioGRID) [PMID 17453341, 36517590]; PHF1 (IntAct/DIP/BioGRID/HPRD) [PMID 11571280, 18285464, 18385154, 23142980, 23273982, 24457600 and 9 more]; PHF14 (BioGRID) [PMID 27634302]; PHF19 (IntAct/BioGRID) [PMID 21143197, 23104054, 24457600, 24981860, 27634302, 27705803 and 4 more]; PHF5A (BioGRID) [PMID 24457600, 27634302]; PHGDH (BioGRID) [PMID 24457600, 36517590]; PHIP (BioGRID) [PMID 27634302]; PIN4 (IntAct/BioGRID/HPRD) [PMID 16169070]; PJA1 (BioGRID) [PMID 21513699, 23688634]; PKM (BioGRID) [PMID 24457600, 36517590]; PLCD4 (BioGRID) [PMID 27634302]; PLEC (BioGRID) [PMID 24457600, 36517590]; PLEKHA4 (BioGRID) [PMID 31091453]; PLEKHS1 (BioGRID) [PMID 36517590]; PLGRKT (BioGRID) [PMID 36517590]; PLIN3 (BioGRID) [PMID 36517590].
EZH2 interacts with PLOD1 (BioGRID) [PMID 36517590]; PLOD3 (BioGRID) [PMID 36517590]; PLP2 (BioGRID) [PMID 36517590]; PLRG1 (BioGRID) [PMID 27634302]; PMEL (BioGRID) [PMID 36517590]; PML (IntAct/BioGRID) [PMID 17560333, 27634302]; POF1B (BioGRID) [PMID 27634302]; POLA2 (IntAct/BioGRID) [PMID 16169070, 27634302]; POLDIP2 (BioGRID) [PMID 27634302]; POLE (BioGRID) [PMID 27634302]; POLR2A (BioGRID) [PMID 35210568]; POTEE (BioGRID) [PMID 24457600]; POU5F1 (BioGRID) [PMID 21151833]; PPARG (BioGRID) [PMID 21151932]; PPIA (BioGRID) [PMID 36517590]; PPIB (BioGRID) [PMID 36517590]; PPP1CB (BioGRID) [PMID 36517590]; PPP1CC (BioGRID) [PMID 27634302, 36517590]; PPP1R10 (BioGRID) [PMID 27634302]; PPP1R8 (BioGRID) [PMID 17804093, 20671031]; PPP2R1A (BioGRID) [PMID 27634302]; PPP2R5D (BioGRID) [PMID 36517590]; PPP3CA (BioGRID) [PMID 36517590]; PPP6R2 (BioGRID) [PMID 36517590]; PQBP1 (BioGRID) [PMID 27634302].
EZH2 interacts with PRAME (BioGRID) [PMID 35380993]; PRDM12 (BioGRID) [PMID 27634302]; PRDM14 (BioGRID) [PMID 23280602]; PRDX1 (BioGRID) [PMID 36517590]; PRDX2 (BioGRID) [PMID 36517590]; PRDX4 (BioGRID) [PMID 36517590]; PRDX6 (BioGRID) [PMID 36517590]; PRKCSH (BioGRID) [PMID 36517590]; PRKDC (BioGRID) [PMID 36517590]; PRKN (BioGRID) [PMID 35256949]; PRMT1 (BioGRID) [PMID 34619150]; PRMT5 (IntAct/BioGRID) [PMID 23455924, 27634302, 33849069]; PRPF19 (BioGRID) [PMID 36517590]; PRPF6 (BioGRID) [PMID 36517590]; PRPF8 (BioGRID) [PMID 36517590]; PRRC2C (BioGRID) [PMID 27634302]; PRRX1 (BioGRID) [PMID 30779601]; PRSS2 (BioGRID) [PMID 36517590]; PSIP1 (BioGRID) [PMID 27634302]; PSMA4 (BioGRID) [PMID 36517590]; PSMA5 (BioGRID) [PMID 36517590]; PSMA6 (BioGRID) [PMID 36517590]; PSMB6 (IntAct/BioGRID/HPRD) [PMID 16169070, 36517590]; PSMC1 (BioGRID) [PMID 36517590]; PSMC2 (BioGRID) [PMID 36517590].
EZH2 interacts with PSMC3 (BioGRID) [PMID 36517590]; PSMC5 (BioGRID) [PMID 36517590]; PSMC6 (BioGRID) [PMID 36517590]; PSMD1 (BioGRID) [PMID 36517590]; PSMD12 (BioGRID) [PMID 36517590]; PSMD13 (BioGRID) [PMID 36517590]; PSMD14 (BioGRID) [PMID 36517590]; PSMD2 (BioGRID) [PMID 36517590]; PSMD3 (BioGRID) [PMID 36517590]; PTCD3 (BioGRID) [PMID 27634302]; PTMA (BioGRID) [PMID 36517590]; PTMS (BioGRID) [PMID 36517590]; PTPA (BioGRID) [PMID 33357908]; PTPN1 (BioGRID) [PMID 36517590]; PTPN12 (BioGRID) [PMID 27634302]; PWWP2A (BioGRID) [PMID 24981860]; PYCR1 (BioGRID) [PMID 36517590]; PYCR2 (BioGRID) [PMID 36517590]; PYGB (BioGRID) [PMID 36517590]; PYM1 (BioGRID) [PMID 27634302]; QARS1 (BioGRID) [PMID 36517590]; RAB10 (BioGRID) [PMID 36517590]; RAB11A (BioGRID) [PMID 36517590]; RAB13 (BioGRID) [PMID 36517590]; RAB14 (BioGRID) [PMID 36517590].
EZH2 interacts with RAB18 (BioGRID) [PMID 36517590]; RAB1A (BioGRID) [PMID 36517590]; RAB1B (BioGRID) [PMID 36517590]; RAB21 (BioGRID) [PMID 36517590]; RAB2A (BioGRID) [PMID 36517590]; RAB32 (BioGRID) [PMID 36517590]; RAB35 (BioGRID) [PMID 36517590]; RAB38 (BioGRID) [PMID 36517590]; RAB5B (BioGRID) [PMID 36517590]; RAB5C (BioGRID) [PMID 36517590]; RAB6A (BioGRID) [PMID 36517590]; RAB7A (BioGRID) [PMID 36517590]; RAC2 (BioGRID) [PMID 36517590]; RACK1 (BioGRID) [PMID 24457600, 36517590]; RAD21 (BioGRID) [PMID 27634302]; RAD50 (BioGRID) [PMID 27634302]; RALY (BioGRID) [PMID 24457600, 36517590]; RAN (BioGRID) [PMID 36517590]; RANBP1 (BioGRID) [PMID 36517590]; RANBP2 (BioGRID) [PMID 27634302]; RAP1B (BioGRID) [PMID 36517590]; RAP1GAP (BioGRID) [PMID 24457600]; RARA (IntAct/BioGRID) [PMID 17560333, 36517590]; RARS1 (BioGRID) [PMID 36517590]; RASA1 (IntAct/BioGRID) [PMID 21900206].
EZH2 interacts with RB1 (BioGRID) [PMID 24771265]; RB1CC1 (BioGRID) [PMID 27634302]; RBBP4 (IntAct/DIP/BioGRID/HPRD) [PMID 15225548, 15385962, 20075857, 20123894, 21078963, 21123648 and 12 more]; RBBP6 (BioGRID) [PMID 27634302]; RBBP7 (IntAct/DIP/BioGRID) [PMID 20075857, 24457600, 24981860, 26186194, 26496610, 27634302 and 4 more]; RBL2 (BioGRID) [PMID 15077161]; RBM14 (BioGRID) [PMID 24457600]; RBM28 (BioGRID) [PMID 36517590]; RBM39 (BioGRID) [PMID 24457600, 36517590]; RBMX (BioGRID) [PMID 36517590]; RBPJ (BioGRID) [PMID 27634302]; RBX1 (IntAct/BioGRID) [PMID 23238014, 26496610]; RC3H2 (BioGRID) [PMID 27634302]; RCC1 (BioGRID) [PMID 27634302]; RCN3 (BioGRID) [PMID 37710230]; RCOR1 (BioGRID) [PMID 27634302]; RCOR3 (BioGRID) [PMID 27634302]; RECQL5 (BioGRID) [PMID 36517590]; REEP4 (IntAct/BioGRID) [PMID 26496610]; RELA (BioGRID) [PMID 21884980]; RELB (BioGRID) [PMID 21884980]; REST (BioGRID) [PMID 27634302]; RFC1 (BioGRID) [PMID 27634302]; RFC2 (BioGRID) [PMID 27634302]; RFC3 (BioGRID) [PMID 27634302].
EZH2 interacts with RHOC (BioGRID) [PMID 36517590]; RIN3 (IntAct/BioGRID) [PMID 25814554]; RIOX1 (BioGRID) [PMID 36517590]; RIPOR1 (BioGRID) [PMID 36517590]; RMDN1 (BioGRID) [PMID 24981860]; RNF2 (IntAct) [PMID 23238014]; RNH1 (BioGRID) [PMID 36517590]; RNPS1 (BioGRID) [PMID 36517590]; RORA (BioGRID) [PMID 23063525]; RPGRIP1L (BioGRID) [PMID 27634302]; RPL10 (BioGRID) [PMID 36517590]; RPL10A (BioGRID) [PMID 36517590]; RPL11 (BioGRID) [PMID 36517590]; RPL12 (BioGRID) [PMID 36517590]; RPL13 (BioGRID) [PMID 36517590]; RPL13A (BioGRID) [PMID 36517590]; RPL14 (BioGRID) [PMID 36517590]; RPL15 (BioGRID) [PMID 36517590]; RPL17 (BioGRID) [PMID 36517590]; RPL18 (BioGRID) [PMID 36517590]; RPL18A (BioGRID) [PMID 36517590]; RPL22 (BioGRID) [PMID 36517590]; RPL23 (BioGRID) [PMID 36517590]; RPL23A (BioGRID) [PMID 36517590]; RPL24 (BioGRID) [PMID 36517590].
EZH2 interacts with RPL26 (BioGRID) [PMID 36517590]; RPL27 (BioGRID) [PMID 36517590]; RPL27A (BioGRID) [PMID 36517590]; RPL28 (BioGRID) [PMID 36517590]; RPL29 (BioGRID) [PMID 36517590]; RPL3 (BioGRID) [PMID 36517590]; RPL30 (BioGRID) [PMID 36517590]; RPL31 (BioGRID) [PMID 36517590]; RPL34 (BioGRID) [PMID 36517590]; RPL35 (BioGRID) [PMID 36517590]; RPL35A (BioGRID) [PMID 36517590]; RPL36 (IntAct/BioGRID) [PMID 26496610, 36517590]; RPL36A (BioGRID) [PMID 36517590]; RPL37A (BioGRID) [PMID 36517590]; RPL4 (BioGRID) [PMID 36517590]; RPL5 (BioGRID) [PMID 36517590]; RPL6 (BioGRID) [PMID 36517590]; RPL7 (BioGRID) [PMID 36517590]; RPL7A (BioGRID) [PMID 36517590]; RPL8 (BioGRID) [PMID 36517590]; RPL9 (BioGRID) [PMID 36517590]; RPL9P7 (BioGRID) [PMID 36517590]; RPL9P8 (BioGRID) [PMID 36517590]; RPLP0 (BioGRID) [PMID 36517590]; RPLP2 (BioGRID) [PMID 36517590].
EZH2 interacts with RPN1 (BioGRID) [PMID 36517590]; RPN2 (IntAct/BioGRID/HPRD) [PMID 16169070, 36517590]; RPS11 (BioGRID) [PMID 36517590]; RPS13 (BioGRID) [PMID 36517590]; RPS14 (BioGRID) [PMID 36517590]; RPS15 (BioGRID) [PMID 36517590]; RPS15A (BioGRID) [PMID 36517590]; RPS16 (BioGRID) [PMID 36517590]; RPS17 (BioGRID) [PMID 36517590]; RPS18 (BioGRID) [PMID 36517590]; RPS19 (BioGRID) [PMID 36517590]; RPS19BP1 (BioGRID) [PMID 27634302]; RPS2 (BioGRID) [PMID 36517590]; RPS20 (BioGRID) [PMID 36517590]; RPS21 (BioGRID) [PMID 36517590]; RPS24 (BioGRID) [PMID 36517590]; RPS25 (BioGRID) [PMID 36517590]; RPS26 (BioGRID) [PMID 36517590]; RPS27 (BioGRID) [PMID 36517590]; RPS28 (BioGRID) [PMID 36517590]; RPS3 (BioGRID) [PMID 36517590]; RPS3A (BioGRID) [PMID 36517590]; RPS4X (BioGRID) [PMID 36517590]; RPS4Y1 (BioGRID) [PMID 36517590]; RPS5 (BioGRID) [PMID 36517590].
EZH2 interacts with RPS6 (BioGRID) [PMID 36517590]; RPS6KA3 (BioGRID) [PMID 36517590]; RPS6KA5 (IntAct/BioGRID) [PMID 21900206]; RPS7 (BioGRID) [PMID 36517590]; RPS8 (BioGRID) [PMID 36517590]; RPS9 (BioGRID) [PMID 36517590]; RPSA (BioGRID) [PMID 36517590]; RRBP1 (BioGRID) [PMID 36517590]; RSF1 (BioGRID) [PMID 27634302]; RTL9 (BioGRID) [PMID 27634302]; RUNX3 (BioGRID) [PMID 20714105]; RUVBL1 (BioGRID) [PMID 36517590]; RUVBL2 (BioGRID) [PMID 36517590]; RYBP (BioGRID) [PMID 27634302]; S100A11 (BioGRID) [PMID 36517590]; S100A6 (BioGRID) [PMID 36517590]; SAE1 (BioGRID) [PMID 36517590]; SAFB2 (BioGRID) [PMID 24457600]; SALL4 (BioGRID) [PMID 27634302]; SAMD9 (BioGRID) [PMID 36517590]; SAMHD1 (BioGRID) [PMID 36517590]; SAP18 (BioGRID) [PMID 27634302]; SAP30 (BioGRID) [PMID 24981860, 27634302]; SAP30BP (BioGRID) [PMID 27634302]; SBDS (BioGRID) [PMID 36517590].
EZH2 interacts with SCAI (BioGRID) [PMID 36517590]; SCN2A (BioGRID) [PMID 36517590]; SCRN1 (BioGRID) [PMID 36517590]; SCYL1 (BioGRID) [PMID 36517590]; SDCBP (BioGRID) [PMID 24457600]; SEC22B (BioGRID) [PMID 36517590]; SEC61A1 (BioGRID) [PMID 27634302]; SEC61A2 (BioGRID) [PMID 36517590]; SEMG1 (BioGRID) [PMID 36517590]; SENP2 (BioGRID) [PMID 27634302]; SENP3 (BioGRID) [PMID 27634302]; SEPTIN2 (IntAct/BioGRID) [PMID 26496610, 36517590]; SEPTIN6 (BioGRID) [PMID 36517590]; SEPTIN9 (BioGRID) [PMID 36517590]; SERPINB12 (BioGRID) [PMID 24457600]; SERPINH1 (BioGRID) [PMID 36517590]; SETD1A (BioGRID) [PMID 27634302]; SETX (BioGRID) [PMID 27634302]; SF1 (BioGRID) [PMID 36517590]; SF3B1 (BioGRID) [PMID 24457600]; SF3B2 (BioGRID) [PMID 24457600]; SF3B3 (BioGRID) [PMID 24457600, 36517590]; SFPQ (BioGRID) [PMID 36517590]; SFXN1 (BioGRID) [PMID 36517590]; SH3BGRL (BioGRID) [PMID 36517590].
EZH2 interacts with SH3PXD2A (BioGRID) [PMID 36517590]; SHMT2 (BioGRID) [PMID 36517590]; SHPRH (BioGRID) [PMID 24981860]; SIN3A (IntAct/BioGRID) [PMID 24981860, 27634302, 27705803]; SIRT1 (IntAct/BioGRID) [PMID 15684044, 22094255, 25800736]; SKIC8 (IntAct/BioGRID/HPRD) [PMID 16169070, 27634302]; SKIDA1 (BioGRID) [PMID 33961781]; SLC25A10 (BioGRID) [PMID 24457600]; SLC25A12 (BioGRID) [PMID 36517590]; SLC25A13 (BioGRID) [PMID 36517590]; SLC25A3 (BioGRID) [PMID 36517590]; SLC25A4 (BioGRID) [PMID 36517590]; SLC25A5 (BioGRID) [PMID 36517590]; SLC25A6 (BioGRID) [PMID 36517590]; SLC2A1 (BioGRID) [PMID 36517590]; SLC3A2 (BioGRID) [PMID 36517590]; SLTM (BioGRID) [PMID 27634302, 36517590]; SMAD1 (BioGRID) [PMID 30779601]; SMAD2 (BioGRID) [PMID 30779601, 31130994]; SMAD3 (BioGRID) [PMID 27634302, 30779601]; SMAD4 (BioGRID) [PMID 31130994]; SMAD9 (BioGRID) [PMID 30779601]; SMARCA1 (BioGRID) [PMID 24981860, 27634302, 36517590]; SMARCA2 (IntAct/BioGRID) [PMID 22439931, 28068325]; SMARCA4 (BioGRID) [PMID 27634302, 28068325, 35210568, 36517590].
EZH2 interacts with SMARCA5 (BioGRID) [PMID 24981860, 28068325, 36517590]; SMARCB1 (BioGRID) [PMID 27634302, 35210568]; SMARCC1 (BioGRID) [PMID 27634302, 28068325]; SMARCC2 (BioGRID) [PMID 27634302, 28068325]; SMARCD1 (BioGRID) [PMID 27634302]; SMARCD2 (BioGRID) [PMID 27634302]; SMC1A (BioGRID) [PMID 27634302, 36517590]; SMC2 (BioGRID) [PMID 36517590]; SMC3 (BioGRID) [PMID 36517590]; SMC4 (BioGRID) [PMID 36517590]; SMCHD1 (BioGRID) [PMID 27634302]; SMN1 (IntAct/BioGRID) [PMID 21900206]; SMN2 (IntAct/BioGRID) [PMID 21900206]; SMS (IntAct/HPRD) [PMID 16169070]; SMURF2 (BioGRID) [PMID 30649914, 31948940]; SMYD3 (BioGRID) [PMID 22659877]; SNAI1 (BioGRID) [PMID 18519590, 21685935, 24903147]; SND1 (BioGRID) [PMID 36517590]; SNIP1 (BioGRID) [PMID 27634302]; SNRNP200 (BioGRID) [PMID 24457600]; SNRNP70 (BioGRID) [PMID 24457600, 36517590]; SNRPA (BioGRID) [PMID 24457600]; SNRPB2 (IntAct/BioGRID) [PMID 26496610]; SNRPD1 (BioGRID) [PMID 24457600]; SNRPD2 (BioGRID) [PMID 24457600].
EZH2 interacts with SNRPD3 (BioGRID) [PMID 24457600]; SNRPF (BioGRID) [PMID 24457600, 36517590]; SNRPN (BioGRID) [PMID 24457600]; SNU13 (BioGRID) [PMID 27634302, 36517590]; SNW1 (BioGRID) [PMID 27634302]; SOD1 (BioGRID) [PMID 36517590]; SON (BioGRID) [PMID 24457600]; SOS2 (BioGRID) [PMID 36517590]; SPEN (BioGRID) [PMID 27634302]; SPOUT1 (BioGRID) [PMID 27634302]; SPP1 (BioGRID) [PMID 27634302]; SPRED1 (IntAct) [PMID 32814053]; SPTBN1 (BioGRID) [PMID 33849069]; SQOR (BioGRID) [PMID 36517590]; SRP14 (BioGRID) [PMID 36517590]; SRP9 (BioGRID) [PMID 36517590]; SRPRB (BioGRID) [PMID 36517590]; SRSF1 (BioGRID) [PMID 24457600, 36517590]; SRSF10 (BioGRID) [PMID 24457600]; SRSF2 (BioGRID) [PMID 36517590]; SRSF3 (BioGRID) [PMID 24457600]; SRSF5 (BioGRID) [PMID 36517590]; SRSF7 (BioGRID) [PMID 24457600, 36517590]; SRSF9 (BioGRID) [PMID 24457600, 36517590]; SS18 (BioGRID) [PMID 22439931].
EZH2 interacts with SSB (BioGRID) [PMID 36517590]; SSBP1 (BioGRID) [PMID 36517590]; SSH1 (BioGRID) [PMID 27634302]; SSR1 (IntAct/BioGRID) [PMID 26496610]; SSR3 (BioGRID) [PMID 36517590]; SSRP1 (BioGRID) [PMID 27634302]; SSX2 (BioGRID) [PMID 22439931]; SSX2B (BioGRID) [PMID 22439931]; ST6GALNAC6 (BioGRID) [PMID 30654703]; STAM2 (BioGRID) [PMID 27634302]; STAT1 (BioGRID) [PMID 36517590]; STAT3 (IntAct/BioGRID) [PMID 23684459, 36517590]; STEEP1 (BioGRID) [PMID 27634302]; STIP1 (BioGRID) [PMID 36517590]; STMN1 (BioGRID) [PMID 36517590]; STRAP (BioGRID) [PMID 27634302]; STUB1 (BioGRID) [PMID 28320739]; SUB1 (BioGRID) [PMID 36517590]; SUCLA2 (BioGRID) [PMID 36517590]; SUCLG2 (BioGRID) [PMID 36517590]; SUDS3 (BioGRID) [PMID 24981860]; SUMO2 (BioGRID) [PMID 36517590]; SUN2 (BioGRID) [PMID 27634302]; SUPT16H (BioGRID) [PMID 27634302, 888800000289]; SUPT5H (BioGRID) [PMID 27634302].
EZH2 interacts with SUPT6H (BioGRID) [PMID 27634302]; SURF4 (BioGRID) [PMID 36517590]; SURF6 (BioGRID) [PMID 36517590]; SUV39H1 (IntAct/BioGRID) [PMID 23455924]; SUZ12 (IntAct/DIP/BioGRID/HPRD) [PMID 12435631, 15225548, 15385962, 15882624, 16224021, 18285464 and 55 more]; SYNCRIP (BioGRID) [PMID 36517590]; SYNE1 (BioGRID) [PMID 24457600, 36517590]; SYNE2 (BioGRID) [PMID 24457600, 36517590]; TAF15 (BioGRID) [PMID 24457600]; TAF1D (IntAct/BioGRID) [PMID 21900206]; TAF2 (BioGRID) [PMID 27634302]; TAF3 (BioGRID) [PMID 27634302]; TAF5L (BioGRID) [PMID 30779601]; TAF7 (BioGRID) [PMID 27634302]; TAGLN2 (BioGRID) [PMID 36517590]; TALDO1 (BioGRID) [PMID 36517590]; TAP1 (BioGRID) [PMID 36517590]; TAPBP (BioGRID) [PMID 36517590]; TARDBP (BioGRID) [PMID 36517590]; TASOR (BioGRID) [PMID 24457600, 27634302]; TBCA (BioGRID) [PMID 36517590]; TCEA1 (BioGRID) [PMID 27634302]; TCP1 (BioGRID) [PMID 36517590]; TDRD1 (BioGRID) [PMID 24457600]; TERF2 (BioGRID) [PMID 27634302].
EZH2 interacts with TERF2IP (BioGRID) [PMID 27634302]; TFAP2C (BioGRID) [PMID 27634302]; TG (BioGRID) [PMID 36517590]; THRAP3 (BioGRID) [PMID 24457600]; TIAL1 (BioGRID) [PMID 27634302]; TIMP1 (BioGRID) [PMID 36517590]; TK1 (IntAct/BioGRID) [PMID 21900206]; TKT (BioGRID) [PMID 36517590]; TLE1 (IntAct/BioGRID) [PMID 22439931]; TLN1 (BioGRID) [PMID 36517590]; TLR1 (BioGRID) [PMID 36517590]; TMED10 (BioGRID) [PMID 36517590]; TMEM109 (BioGRID) [PMID 36517590]; TMEM263 (BioGRID) [PMID 36517590]; TMOD3 (BioGRID) [PMID 36517590]; TMSB10 (BioGRID) [PMID 36517590]; TMSB4X (BioGRID) [PMID 36517590]; TMX1 (BioGRID) [PMID 36517590]; TNFSF11 (IntAct/BioGRID) [PMID 21900206]; TNIP2 (BioGRID) [PMID 27609421]; TNKS1BP1 (BioGRID) [PMID 27634302]; TNPO1 (BioGRID) [PMID 36517590]; TNRC6A (BioGRID) [PMID 27634302]; TOE1 (BioGRID) [PMID 27634302]; TOP1 (BioGRID) [PMID 36517590].
EZH2 interacts with TOP2A (DIP/BioGRID) [PMID 19955415, 27634302, 36517590]; TOP2B (BioGRID) [PMID 27634302]; TP53 (IntAct) [PMID 17560333]; TP53BP1 (BioGRID) [PMID 27634302]; TPD52L2 (BioGRID) [PMID 36517590]; TPI1 (BioGRID) [PMID 24457600, 36517590]; TPM1 (BioGRID) [PMID 36517590]; TPM3 (BioGRID) [PMID 36517590]; TPM4 (BioGRID) [PMID 36517590]; TPT1 (BioGRID) [PMID 36517590]; TPX2 (BioGRID) [PMID 27634302]; TRA2A (BioGRID) [PMID 24457600, 36517590]; TRA2B (BioGRID) [PMID 27634302, 36517590]; TRAF6 (BioGRID) [PMID 33966039]; TRAP1 (BioGRID) [PMID 36517590]; TRIM21 (BioGRID) [PMID 27634302]; TRIM25 (BioGRID) [PMID 24457600, 33966039]; TRIM28 (BioGRID) [PMID 24457600, 27634302, 28068325, 32956422, 36517590]; TRIM33 (BioGRID) [PMID 27634302]; TRIM37 (BioGRID) [PMID 25470042]; TRIM4 (BioGRID) [PMID 27634302]; TRIM55 (IntAct/BioGRID) [PMID 31391242]; TRIM63 (IntAct/BioGRID) [PMID 31391242]; TRIM67 (BioGRID) [PMID 36215168]; TRIM71 (BioGRID) [PMID 27634302].
EZH2 interacts with TRIM75 (BioGRID) [PMID 27634302]; TRIP12 (BioGRID) [PMID 27634302]; TRIR (BioGRID) [PMID 27634302]; TRMT1 (BioGRID) [PMID 34619150]; TRMT1L (BioGRID) [PMID 27634302]; TRPM1 (BioGRID) [PMID 36517590]; TRRAP (BioGRID) [PMID 27634302]; TSC1 (BioGRID) [PMID 36517590]; TSPAN14 (BioGRID) [PMID 36517590]; TSPO (BioGRID) [PMID 36517590]; TSPYL2 (BioGRID) [PMID 27634302]; TTC28 (BioGRID) [PMID 27634302]; TTC5 (BioGRID) [PMID 27634302]; TUBA1A (BioGRID) [PMID 36517590]; TUBA1B (BioGRID) [PMID 24457600, 36517590]; TUBA1C (BioGRID) [PMID 36517590]; TUBA4A (BioGRID) [PMID 36517590]; TUBB (BioGRID) [PMID 36517590]; TUBB2A (BioGRID) [PMID 36517590]; TUBB3 (BioGRID) [PMID 36517590]; TUBB4B (BioGRID) [PMID 24457600, 36517590]; TUBB6 (BioGRID) [PMID 36517590]; TUBG1 (BioGRID) [PMID 36517590]; TUFM (BioGRID) [PMID 36517590]; TXNDC5 (BioGRID) [PMID 36517590].
EZH2 interacts with U2AF1 (BioGRID) [PMID 24457600]; U2AF2 (BioGRID) [PMID 24457600]; UBA1 (BioGRID) [PMID 36517590]; UBAP2L (BioGRID) [PMID 27634302]; UBB (BioGRID) [PMID 24457600]; UBC (BioGRID) [PMID 36517590]; UBE2L3 (BioGRID) [PMID 36517590]; UBE2N (BioGRID) [PMID 36517590]; UBE2O (BioGRID) [PMID 34921745]; UBR4 (BioGRID) [PMID 34564701]; UBTF (BioGRID) [PMID 27634302]; UCA1 (BioGRID) [PMID 32537408]; UCHL1 (BioGRID) [PMID 35257481, 36517590]; UFD1 (BioGRID) [PMID 24457600, 36517590]; UGDH (BioGRID) [PMID 36517590]; UGP2 (BioGRID) [PMID 36517590]; UHRF1 (BioGRID) [PMID 22330138, 27634302]; UNC79 (BioGRID) [PMID 27634302]; UPF1 (BioGRID) [PMID 24457600, 36517590]; UPF3B (BioGRID) [PMID 27634302]; UQCRC2 (BioGRID) [PMID 36517590]; USP1 (BioGRID) [PMID 30425057]; USP22 (BioGRID) [PMID 29669287]; USP36 (BioGRID) [PMID 31434700]; USP39 (BioGRID) [PMID 29669287].
EZH2 interacts with USP42 (BioGRID) [PMID 27634302]; USP44 (BioGRID) [PMID 29669287, 30622230]; USP49 (BioGRID) [PMID 29669287]; USP53 (BioGRID) [PMID 29669287]; USP7 (BioGRID) [PMID 20800574, 27634302, 31130994, 31866294, 32064169, 32453339 and 2 more]; VARS1 (BioGRID) [PMID 36517590]; VAT1 (BioGRID) [PMID 36517590]; VAV1 (BioGRID/HPRD) [PMID 8649418, 15882624]; VCL (BioGRID) [PMID 36517590]; VCP (BioGRID) [PMID 24457600, 36517590]; VDAC1 (BioGRID) [PMID 36517590]; VDAC2 (BioGRID) [PMID 36517590]; VDR (BioGRID) [PMID 27634302]; VIM (BioGRID) [PMID 36517590]; VN1R5 (BioGRID) [PMID 36517590]; VPS13C (BioGRID) [PMID 36517590]; VPS26A (BioGRID) [PMID 36517590]; VPS35 (BioGRID) [PMID 36517590]; WARS1 (BioGRID) [PMID 36517590]; WBP11 (BioGRID) [PMID 27634302]; WBP4 (BioGRID) [PMID 27634302]; WDR1 (BioGRID) [PMID 36517590]; WDR18 (BioGRID) [PMID 27634302]; WDR36 (BioGRID) [PMID 27634302]; WDR43 (BioGRID) [PMID 27634302].
EZH2 interacts with WDR76 (IntAct/BioGRID) [PMID 26496610]; WNT8A (BioGRID) [PMID 27634302]; WSB2 (IntAct/BioGRID/HPRD) [PMID 16169070]; WT1 (BioGRID) [PMID 21378168]; WWC3 (BioGRID) [PMID 36517590]; WWP1 (BioGRID) [PMID 24457600]; WWP2 (BioGRID) [PMID 24457600]; XPO1 (IntAct/DIP/BioGRID) [PMID 19955415, 36517590]; XRCC5 (BioGRID) [PMID 36517590]; XRCC6 (BioGRID) [PMID 36517590]; XRN2 (BioGRID) [PMID 27634302]; YBX1 (BioGRID) [PMID 24457600, 27634302, 36517590]; YBX3 (BioGRID) [PMID 24457600]; YKT6 (BioGRID) [PMID 27634302]; YTHDC1 (BioGRID) [PMID 27634302]; YWHAB (BioGRID) [PMID 36517590]; YWHAE (BioGRID) [PMID 27634302, 36517590]; YWHAG (BioGRID) [PMID 36517590]; YWHAQ (BioGRID) [PMID 27634302, 36517590]; YWHAZ (BioGRID) [PMID 36517590]; YY1 (BIND/BioGRID) [PMID 11158321, 14610174, 15520282]; ZBTB16 (BioGRID) [PMID 28223321, 29425303]; ZBTB2 (BioGRID) [PMID 33301849]; ZBTB48 (BioGRID) [PMID 27634302]; ZBTB49 (BioGRID) [PMID 30779601].
EZH2 interacts with ZC3H11A (BioGRID) [PMID 27634302]; ZC3H14 (BioGRID) [PMID 27634302]; ZC3H18 (BioGRID) [PMID 27634302]; ZC3H4 (BioGRID) [PMID 27634302]; ZC3HAV1 (BioGRID) [PMID 24457600, 36517590]; ZCCHC10 (BioGRID) [PMID 27634302]; ZCCHC3 (BioGRID) [PMID 27634302]; ZCCHC8 (BioGRID) [PMID 27634302]; ZEB2 (BioGRID) [PMID 27634302]; ZFPM2 (BioGRID) [PMID 27634302, 36517590]; ZGPAT (BioGRID) [PMID 27634302]; ZMAT2 (BioGRID) [PMID 27634302]; ZMAT3 (BioGRID) [PMID 27634302]; ZMYM4 (BioGRID) [PMID 27634302]; ZMYND11 (BioGRID/HPRD) [PMID 16565076]; ZNF146 (BioGRID) [PMID 27634302]; ZNF148 (BioGRID) [PMID 27634302]; ZNF157 (BioGRID) [PMID 27634302]; ZNF207 (BioGRID) [PMID 27634302]; ZNF263 (BioGRID) [PMID 32051553]; ZNF277 (BioGRID) [PMID 30779601]; ZNF281 (BioGRID) [PMID 27634302]; ZNF396 (BioGRID) [PMID 36517590]; ZNF397 (BioGRID) [PMID 36517590]; ZNF462 (BioGRID) [PMID 27634302].
EZH2 interacts with ZNF512B (BioGRID) [PMID 24981860]; ZNF524 (BioGRID) [PMID 27634302]; ZNF592 (BioGRID) [PMID 27634302]; ZNF593 (BioGRID) [PMID 27634302]; ZNF638 (BioGRID) [PMID 24457600, 30779601]; ZNF831 (BioGRID) [PMID 27634302]; ZNRF4 (BioGRID) [PMID 36517590]; ZRANB1 (BioGRID) [PMID 29669287]; ZRANB2 (BioGRID) [PMID 27634302].
EZH2 is in a complex with AEBP2 (IntAct/CORUM) [PMID 12351676, 14681455, 27121947, 29348366, 33514705, 34680880]; BRD7 (CORUM) [PMID 21447565]; EED (IntAct/CORUM) [PMID 9584199, 11158321, 12351676, 12435631, 14681455, 15684044 and 7 more]; EPOP (IntAct) [PMID 14681455, 33514705, 35800061]; HIC1 (CORUM) [PMID 22315224]; JARID2 (IntAct) [PMID 14681455, 27121947, 29348366, 33514705, 34680880]; LCOR (IntAct) [PMID 14681455, 33514705, 35800061]; MTF2 (IntAct) [PMID 14681455, 33514705, 35800061]; PHF1 (IntAct) [PMID 14681455, 33514705, 35800061]; PHF19 (IntAct/CORUM) [PMID 14681455, 21143197, 22315224, 33514705, 35800061]; RBBP4 (IntAct/CORUM) [PMID 12351676, 12435631, 14681455, 27121947, 29348366, 33514705 and 2 more]; RBBP7 (IntAct/CORUM) [PMID 12435631, 14681455, 29348366, 33514705, 34680880, 35800061]; SIRT1 (CORUM) [PMID 15684044]; SUZ12 (IntAct/CORUM) [PMID 12351676, 12435631, 14681455, 21447565, 22315224, 27121947 and 4 more]; YY1 (CORUM) [PMID 11158321].